microRNA set: SNAPC1
Species: Homo sapiens
Database: miEAA, TransmiR Transcription factors precursor

microRNAs (5):
hsa-mir-10396a, hsa-mir-6077, hsa-mir-3648-2, hsa-mir-5087, hsa-mir-4485
